Organism: Homo sapiens
Source: Enrichr library Human Phenotype Ontology
Set type: genes associated with a phenotype
Resource: http://www.human-phenotype-ontology.org/

Genes (9):
COX10, FASTKD2, COX6B1, LRPPRC, TACO1, COX20, COX14, PET100, COA5

Gene set: Increased hepatocellular lipid droplets (HP:0006565)
